Gene set: bromfenac
Species: Homo sapiens
Database: Harmonizome dataset CTD Gene-Chemical Interactions
Description: Amfenac in which the the hydrogen at the 4 position of the benzoyl group is substituted by bromine. It is used for the management of ocular pain and treatment of postoperative inflammation in patients who have undergone cataract extraction. It was withdrawn from the US market in 1998, following concerns over off-label abuse and hepatic failure. (Chemical Entities of Biological Interest Ontology, CHEBI_240107)
Link: http://ctdbase.org/detail.go?type=chem&acc=C053083
Set type: chemical
Association: gene-chemical associations by manual literature curation
Measurement: association by literature curation

Genes (2):
ABCB11 ABCC2
